Organism: Homo sapiens
Source: Enrichr library lncHUB lncRNA Co-Expression
Set type: genes whose expression correlates most with the named gene across public RNA-seq samples
Resource: https://amp.pharm.mssm.edu/lnchub/

Genes (100):
- ADAM12 (ADAM metallopeptidase domain 12)
- ADAM19 (ADAM metallopeptidase domain 19)
- ANKH (ANKH inorganic pyrophosphate transport regulator)
- APCDD1L (APC down-regulated 1 like)
- BMP1 (bone morphogenetic protein 1)
- BMP8B (bone morphogenetic protein 8b)
- BTBD19 (BTB domain containing 19)
- CALU (calumenin)
- CARD19 (caspase recruitment domain family member 19)
- CAVIN3 (caveolae associated protein 3)
- CD109 (CD109 molecule)
- CD276 (CD276 molecule)
- CDH19 (cadherin 19)
- CERCAM (cerebral endothelial cell adhesion molecule)
- CGB3 (chorionic gonadotropin subunit beta 3)
- CHPF2 (chondroitin polymerizing factor 2)
- CLMP (CXADR like cell adhesion molecule)
- CMTM3 (CKLF like MARVEL transmembrane domain containing 3)
- CNIH3 (cornichon family AMPA receptor auxiliary protein 3)
- CNPY4 (canopy FGF signaling regulator 4)
- COL19A1 (collagen type XIX alpha 1 chain)
- COL5A1 (collagen type V alpha 1 chain)
- COL6A1 (collagen type VI alpha 1 chain)
- COL6A2 (collagen type VI alpha 2 chain)
- COL6A3 (collagen type VI alpha 3 chain)
- CTHRC1 (collagen triple helix repeat containing 1)
- DCBLD2 (discoidin, CUB and LCCL domain containing 2)
- EMILIN1 (elastin microfibril interfacer 1)
- EMP3 (epithelial membrane protein 3 (MAM blood group))
- FAM180A (family with sequence similarity 180 member A)
- FAM20C (FAM20C golgi associated secretory pathway kinase)
- FAP (fibroblast activation protein alpha)
- FKBP7 (FKBP prolyl isomerase 7)
- FOXD3 (forkhead box D3)
- GDNF (glial cell derived neurotrophic factor)
- GPX8 (glutathione peroxidase 8 (putative))
- HS3ST3A1 (heparan sulfate-glucosamine 3-sulfotransferase 3A1)
- IL13RA2 (interleukin 13 receptor subunit alpha 2)
- ITGA10 (integrin subunit alpha 10)
- ITGB5 (integrin subunit beta 5)
- ITIH6 (inter-alpha-trypsin inhibitor heavy chain family member 6)
- KCNN4 (potassium calcium-activated channel subfamily N member 4)
- LAMA4 (laminin subunit alpha 4)
- LGALS1 (galectin 1)
- LIMK1 (LIM domain kinase 1)
- LOXL1 (lysyl oxidase like 1)
- LOXL3 (lysyl oxidase like 3)
- MELTF (melanotransferrin)
- MIA (MIA SH3 domain containing)
- MIA-RAB4B (MIA-RAB4B readthrough (NMD candidate))
- MMP14 (matrix metallopeptidase 14)
- MOSMO (modulator of smoothened)
- MRC2 (mannose receptor C-type 2)
- MYL10 (myosin light chain 10)
- NRP2 (neuropilin 2)
- NTSR1 (neurotensin receptor 1)
- OPN1SW (opsin 1, short wave sensitive)
- OR2T6 (olfactory receptor family 2 subfamily T member 6)
- P3H1 (prolyl 3-hydroxylase 1)
- P3H3 (prolyl 3-hydroxylase 3)
- P4HA3 (prolyl 4-hydroxylase subunit alpha 3)
- PAGE5 (PAGE family member 5)
- PCOLCE (procollagen C-endopeptidase enhancer)
- PHC2 (polyhomeotic homolog 2)
- PLAUR (plasminogen activator, urokinase receptor)
- PLOD1 (procollagen-lysine,2-oxoglutarate 5-dioxygenase 1)
- PLOD3 (procollagen-lysine,2-oxoglutarate 5-dioxygenase 3)
- PODNL1 (podocan like 1)
- PPP1R18 (protein phosphatase 1 regulatory subunit 18)
- PRRX1 (paired related homeobox 1)
- PXN (paxillin)
- RCN3 (reticulocalbin 3)
- SEMA7A (semaphorin 7A (JohnMiltonHagen blood group))
- SERPINE2 (serpin family E member 2)
- SERPINH1 (serpin family H member 1)
- SH2B3 (SH2B adaptor protein 3)
- SH3BGRL3 (SH3 domain binding glutamate rich protein like 3)
- SH3TC2 (SH3 domain and tetratricopeptide repeats 2)
- SIGLEC15 (sialic acid binding Ig like lectin 15)
- SLC20A1 (solute carrier family 20 member 1)
- SNED1 (sushi, nidogen and EGF like domains 1)
- SPHK1 (sphingosine kinase 1)
- SPRED3 (sprouty related EVH1 domain containing 3)
- SPRY4 (sprouty RTK signaling antagonist 4)
- SRPX (sushi repeat containing protein X-linked)
- SRPX2 (sushi repeat containing protein X-linked 2)
- SYTL5 (synaptotagmin like 5)
- TEX29 (testis expressed 29)
- THBS2 (thrombospondin 2)
- TIMP1 (TIMP metallopeptidase inhibitor 1)
- TMEM158 (transmembrane protein 158)
- TMEM244 (transmembrane protein 244)
- TRAF1 (TNF receptor associated factor 1)
- TREH (trehalase)
- TTL (tubulin tyrosine ligase)
- TWIST1 (twist family bHLH transcription factor 1)
- UCN2 (urocortin 2)
- VIM (vimentin)
- WWTR1 (WW domain containing transcription regulator 1)
- ZNF365 (zinc finger protein 365)

Gene list: LINC01711
